Transcription factor: SND1 (staphylococcal nuclease and tudor domain containing 1)
Species: Homo sapiens
Database: TFLink, small-scale evidence

Targets (1):
- AGTR1 (angiotensin II receptor type 1): inferred by curator [TRRUST]; PMID 29087512, 18603592
